Disease: Noonan syndrome 10
Species: Xenopus laevis
Database: Alliance of Genome Resources disease annotations
Description: A Noonan syndrome that has material basis in heterozygous mutation in the LZTR1 gene on chromosome 22q11.
Identifier: DOID:0060588
Synonyms: AUTOSOMAL RECESSIVE NOONAN-LIKE SYNDROME DUE TO COMPOUND HETEROZYGOUS VARIANTS IN LZTR1; NS10
Parent terms: is a autosomal dominant disease; is a Noonan syndrome
Evidence codes: IEA electronic annotation

Associated genes (2):
- lztr1.L (leucine zipper like post translational regulator 1 L homeolog): implicated via orthology, IEA based on LZTR1 (Hsa)
- lztr1.S (leucine zipper like post translational regulator 1 S homeolog): implicated via orthology, IEA based on LZTR1 (Hsa)
